Disease: MEHMO syndrome
Species: Mus musculus
Database: Alliance of Genome Resources disease annotations
Description: A syndromic X-linked intellectual disability characterized by severe intellectual deficit, epilepsy, microcephaly, hypogenitalism and obesity with variable occurrence of growth delay and diabetes that has material basis in hemizygous mutation in the EIF2S3 gene on chromosome Xp22.
Identifier: DOID:0060801
Synonyms: Borck type of X-linked syndromic mental retardation; EIF2S3-RELATED CONDITION; MEHMO; mental retardation, epileptic seizures, hypogonadism and hypogenitalism, microcephaly, and obesity; MRXS20; MRXS25
Parent terms: is a syndromic X-linked intellectual disability; is a X-linked recessive disease; is a microcephaly; is a epilepsy; is a hypogonadism; is a syndrome; is a obesity
Evidence codes: IEA electronic annotation

Associated genes (2):
- Eif2s3x (eukaryotic translation initiation factor 2, subunit 3, structural gene X-linked): implicated via orthology, IEA based on EIF2S3 (Hsa), GCD11 (Sce)
- Eif2s3y (eukaryotic translation initiation factor 2, subunit 3, structural gene Y-linked): implicated via orthology, IEA based on EIF2S3 (Hsa), GCD11 (Sce)
